Gene set: gravis
Species: Homo sapiens
Database: Harmonizome dataset GeneRIF Biological Term Annotations
Set type: biological term
Association: gene-biological term associations from literature-supported statements describing functions of genes
Measurement: association by literature curation

Genes (74):
ABCB1 AGER AGRN AQP4 C3 CA3 CACNA1S CCL21 CD22 CD276 CD28 CD72 CHRNA1 CHRNE CIITA CTLA4 CTSV CXCL10 CXCL12 CXCL13 CXCR3 DOK7 ESR1 ESR2 FCGR2A
FOXP3 GZMB HLA-A HLA-B HLA-DQA1 HLA-DQB1 HLA-DRA HLA-DRB1 HLA-E HSP90B1 HSPD1 IL10 IL12B IL15 IL17A IL21 IL22 IL32 IL4 IL4R IL6 IL6ST LGALS1 LRP4 MAPK1
MIR145 MIR146A MIR155 MIR320A MMP2 MMP3 MMP9 MUSK MYAS1 NFATC1 NR3C1 PDCD1 PTPN22 PTPRC RAPSN TLR4 TLR9 TNF TNFSF13B TNIP1 TPMT TTN VDR VEGFA
